# response to amyloid-beta

Organism: Macaca mulatta
Source: Gene Ontology annotations
Aspect: biological process
Evidence codes: IEA electronic annotation

Any process that results in a change in state or activity of a cell or an organism (in terms of movement, secretion, enzyme production, gene expression, etc.) as a result of a amyloid-beta stimulus.

Genes annotated directly: involved in, IEA (10):
PRNP, RAMP3, MMP2, AGER, FYN, MMP9, CACNA1B, CHRNA7, CACNA1A, CALCR

Further genes annotated to more specific terms (23):
CASP4, IGF1R, CACNA2D1, LGMN, IGF1, ITGA4, TLR6, ICAM1, GJA1, SNX6, APP, TREM2, EPHA4, GRM5, ADRB2, NGFR, TLR4, VCAM1, CD36, CACNB1, PSEN1, FPR2, SYK

Identifier: GO:1904645
Synonyms: response to beta-amyloid
Parent terms: is a response to nitrogen compound; is a response to oxygen-containing compound
Child terms with annotated genes: cellular response to amyloid-beta (27)
